Organism: Arabidopsis thaliana
Source: Plant Cistrome DAP-seq (O'Malley et al. 2016)
Assay: DAP-seq on native, methylated leaf genomic DNA
Peaks: 1147
Target rule: peak summit from 1,000 bp upstream to 200 bp downstream of the gene start

Genes with a peak near their start (413):
AT5G15880, ACS9, AT2G35615, AT1G20220, AT5G02580, RUB1, AT5G01910, MIR839, RWA4, AT2G19893, ERF1-3, AT1G49580, CYP86C1, AT1G73090, CPK34, VGDH2, AT4G16670, AT5G37550, AT4G13820, NDT1, PLDBETA1, XBAT34, AT1G80280, AT2G43260, AT1G65140,
AT1G36942, AT3G01830, AT3G26445, PKS2, AT3G24850, RAN3, AGP11, AT1G48195, AT3G26616, MIR869, AT5G61835, AT3G01705, AT1G19970, AT3G33530, AT1G04800, AT3G11285, NIMIN-2, XCT, GSTU13, AT2G37700, MYB70, ALDH3F1, AT3G51230, AT4G39580, AT1G20100,
AT3G03130, AT4G26365, SGB1, AT3G06665, KAB1, MYB66, AT1G71070, AT1G35830, AT5G15870, AT1G80290, AT4G08270, AT3G15534, HMGB5, AT2G47530, SAMC1, PHO2, AT5G47400, CYP71A28, AT3G57310, AT5G37140, AT5G25360, GILP, MS1, AT5G16330, AT4G24970,
AT3G02100, AT2G33051, AT2G28625, CHX19, PHOS32, AT5G10160, VAMP721, RLP27, AT1G19980, AT5G23665, AT4G38950, SOT17, TGA6, TIC110, ACC1, PKS4, AT5G49700, AT2G17530, CRLK1, AT5G58530, VAMP726, AT2G40802, AT2G43720, AT3G27570, LPR1,
AT3G09980, ABCG23, SIP1A, GUN1, ATHAL3B, RANGAP1, AT3G58830, OFP15, AT1G35420, AT3G20898, AT5G26060, AT1G29500, MIR167b, PLP8, AT5G40500, LUG, AT1G61600, AT2G32785, AT3G02880, HHP1, SUB1, AT5G60060, AT2G42020, AT1G10150, AT2G14860,
WLIM2b, BGLU24, CBR, EMB1144, HAC12, AT4G22235, AT3G58900, ROP1, AT5G67610, BCAT-1, PAL1, HCF152, AT5G49690, AT1G33930, AT3G10912, AT1G53345, AT3G48115, PUCHI, AT1G74240, AT2G24700, AT3G17900, AT1G04810, AT5G24760, AT5G43455, AT2G36500,
RAC10, AT4G36648, AT1G77580, LTP6, DHNAT1, AT3G10910, AT3G54085, AT1G55210, TSK, CYP86A1, ACLA-2, AT5G17090, AT1G31130, AT4G36610, AT4G12500, AT5G62210, RWA3, AT2G41170, AT3G02070, MUB6, AT2G44330, MYB53, AT3G10986, AT5G66562, RLK902,
MUB4, AT5G43460, RAP2.6, AT1G53340, SHM4, WAK1, KUP5, LSH9, STN8, CER4, AT5G63480, AT1G04230, AT1G46554, YLMG1-1, CEP3, SCPL15, AT5G51780, AT5G14940, LCB2, LCR84, CAD9, AT3G58800, AT4G33760, AT1G47970, UMAMIT36,
AT5G06010, AT1G07728, TOM7-2, AT3G11000, AT3G11150, AT1G20270, AT2G16630, ADT6, LTP5, AT1G65130, HEN4, AT5G27980, AT2G28940, CB5-B, AT1G58248, AT3G57620, ORTHL, ROH1, AT5G55340, AT1G59910, MAN7, AT1G56233, AT5G04060, GCN2, AT1G80230,
CLE20, ACR6, EXPB2, FHL, DPB, AT4G26820, AT5G47330, CAM6, HOL3, AT5G04160, AT3G13990, MEKK3, AT5G37560, MYB6, AT3G49220, AT1G28680, AT3G20150, AT5G37430, AT3G62180, AT3G01820, AT1G26208, GUT2, AT4G03100, AT3G50682, AT1G48840,
AT1G78850, FCA, AT4G33960, AT1G29880, AT3G33528, HKL1, AT3G27600, EMB3131, KNAT3, AT1G47395, AT1G69130, AT1G17820, AT5G26070, AT3G60770, ADS4, HTH, ATX1, AT1G44990, AT2G04400, PyrD, MYB73, AT5G61510, AT4G15120, AT3G07470, AT1G09665,
AT3G18215, CYP96A4, AT4G12870, AT4G30470, AT1G20280, HMT3, AT5G64450, AT4G31070, AT1G78400, AT1G59453, AT2G01023, AT1G01350, TIL1, AT3G08570, AT5G41675, LAC16, AT1G03180, NIP1;2, AT1G69080, AT2G24310, AT3G19895, TPX1, AT2G27260, AT3G49305, ZAT6,
AT1G66480, AT4G33160, AT2G38840, J20, AT1G74790, AT3G54000, AT4G17765, FTM1, AT5G53710, AT1G56230, DOF4.5, AT5G25430, PPI1, AT1G69150, AT4G39550, AT5G59210, AT5G28500, AT2G01175, AT5G22820, AT3G60075, AT5G48205, AT5G48210, AT3G49820, AT1G21780, AT1G33080,
AGP19, NPGR2, AT1G48750, NF-YB2, ERF12, ERD2B, NF-YC7, CKL6, AT2G23910, LpxK, AAH, FIP2, BCAT4, AXS2, AT5G46900, AT1G01115, AT1G15170, CPISCA, AT1G22470, AT5G47350, F3H, NAC036, AT5G61450, AT4G02655, BEN1,
AT3G60780, AT1G58070, AT5G11970, AT5G55320, AT4G11290, AT3G07480, AT3G08890, KCS10, MTHFR1, AT1G49140, AT1G06960, ADSS, AT4G14746, FOLK, PAS1, MYB92, ARLA1B, BGAL5, SNOR108, AT3G03140, scpl29, AT4G25550, AT1G36675, AT1G54610, BIO1,
PAS2, RTFL15, PUM5, EMB1135, TRP1, AT1G11360, NF-YC4, AT5G58920, AT1G66460, AT4G06599, AT5G53720, AT1G78420, UGT76E2, AT2G05530, AT5G16720, ABCG20, AT1G15165, ERF71, THO5, AT3G60450, AT5G15790, AT5G65300, AT3G01980, AT3G04590, LP1,
GPX2, arpc2b, AT1G58060, AT3G50150, AT1G14270, AT3G15010, AT3G25880, AT1G48190, MGT10, AT1G48830, AIG2, AT2G44320, AT4G38710

Regulon: MYB96 binding targets
Family: MYB
Product: myb domain protein 96
GEO sample: GSM1925486
